Organism: Mus musculus
Source: TFLink, small- and large-scale evidence (part 1 of 2)

Targets (6504):
Med8 Tcea1 Slc31a2 Zfc3h1 Crmp1 Zfp109 Mtf2 Ltn1 Emd Sra1 Dnajc15 Ehd1 Suox Agbl3 Usp48 Eml4 Rbms2 Taldo1 Swt1 Arf2 Tnfaip3 U2af1l4 Huwe1 Zfp148 Tmem198b
Pigq Ddost Smarcal1 Primpol Mtx3 Swi5 Gmnn Tmed1 Ppp4r3b Rab18 Tmbim1 Spic Hectd2 Cdk4 B4galt7 Slc25a44 Gm21992 Pals2 Fads6 Fyttd1 Scamp4 Crcp Igkv19-93 Siah1b Ago3
Nsmce3 Mrpl33 Lipt1 Exosc4 Brca1 Cyp4v3 Igf1 Ube2v2 Klhl34 Zmynd10 Pfdn1 Sec61b Grsf1 Spag9 Kpna1 Pnrc2 Ppil1 Sidt2 Prkrip1 Uchl5 Mapkbp1 Ddx1 Ap2a1 Ccdc82 Ganc
Zmym1 Naa50 Usp20 Invs Ptpn7 Isca1 Ido1 Hmbox1 Dctpp1 Megf9 G6pdx Zfp458 Acsl4 Tomm22 Fntb Eif5b Arhgap15 Mbtps2 Tet2 Pard6b Abhd6 Vdac2 Ccdc174 Tsnaxip1 Dad1
Gm11175 Prmt6 Dohh Sfpq Crxos Glrx5 Swsap1 Coro1c Asb1 Atl2 Vps53 Elf1 Ccdc38 Prpf3 Rab11fip1 Xkr6 Ccdc83 Extl2 Bysl Ipo11 Aup1 Dnah7a Atosa Polr1a Cdk14
Cmah Ablim1 Mpp4 Mageb16 Gramd4 Rnf2 Sag Tulp4 Lats1 Cep89 Bdnf Nubp2 Rnf182 Arhgef1 Snrpg Rbpms Pate2 Polr1f Mrpl44 Txndc12 Mtln Gm9758 Kbtbd12 Prpf4 Drc1
Tor1aip2 Tmem131l Rnf185 Gm28044 C8g Rassf5 Ube2q2 Erc1 Dhrs7 Fimp1 Mrpl41 Uqcc6 Wls Trpm7 Acad9 Gprin1 Zfp810 Utp20 Cep63 Ubn1 Kif22 Slc7a6os Zfyve26 Hars1 Slc39a6
Hip1 Hsd11b1 Dipk1a Zbtb6 Gbp5 Tacc3 Pggt1b Iqch Fitm2 Gnpat Srcap Yipf4 Crkl Abhd17b Jag2 Cldn6 Katnal2 Tmem38a Fryl Cetn2 Cpd Ndufaf7 Ddx21 Sipa1l3 Zfp595
Larp7 Lclat1 Rhpn1 Hnrnpll Foxa3 Rwdd4a Fndc3a Cdc26 Prdx6 Stradb Hdgf Itgb2 Rpap2 Cntrob Smpd3 Zfp384 Dicer1 Wdr7 Cdr2 Mtpap Foxj3 Hemk1 Gpt2 Zfp1003 Gm10717
Cd53 Endov Uxs1 Rps15 Timeless Pgs1 Serinc3 Mettl14 Rwdd2b Parp10 Ptges2 Snu13 Osgep Nova2 Wdr5 Mrpl19 Tradd Als2 Herpud2 Kat2a Ncapd2 Agtrap Il4ra Slc25a23 Bcl2
Tppp Orc3 Pbx4 Edn3 Fam161a Ubr5 Dnaaf11 Fhit Wdr3 Tmed5 Unkl Nkapd1 Qars1 Raph1 Htr5a Ppip5k1 Pdcd7 Pot1a Tasor2 Rbm27 Twf1 G3bp1 Xrcc4 Fam8a1 Galns
Sms Slf1 Miga1 Nxpe3 Fbh1 Donson Nicn1 Polr1g Nipa2 Nkiras2 Surf2 Dennd2c Arhgap18 Eif2ak2 B3galt2 Cd22 Sdhaf2 Polm Gkap1 Mid1 Tdg Ofd1 Igfbp2 Adamts8 Manf
Cep131 Kcnk12 Rnf13 Zbp1 Gfm2 Ifnlr1 Alkbh4 Atp5mk Cyba Saraf Rnf26 Tsc1 Ergic1 Pms1 Vma21 Micu2 Slc2a6 Il2rg Sash3 Clpx Cpsf4 Asf1b Scand1 Ndufa9 Tubb4b
Trp53 Cacybp Bcl3 Mmachc Rtf2 Plaa Cacnb3 Zeb1 Fndc11 Atpsckmt Klf13 Utp23 Zkscan5 Zfp668 Pogz Ccpg1 Taf5l Slc25a53 Adnp Rpl37a Ndufs4 Tyw5 Dolk Dcun1d3 Cep20
Nck1 Chmp5 Amdhd2 Meis3 Cdkn1b Sh3bgrl Ripor2 Vac14 Smarcb1 Zfp74 Xpr1 Zbtb11 Terb1 Gm28047 Tmem221 Usp12 Plcxd1 Lrrc24 Setd3 Nelfcd Ttc33 Rnf121 Adap1 Psmd12 Wdr90
Syt14 Tnfrsf22 Aqr BC049762 Rcsd1 Cfap70 Nrep Xpa Hinfp Abcf3 Sh3bp4 Sec11c Ccnt2 Clec4g Dctn5 Gprasp1 Ric8b Katnbl1 Tomm5 Mmut Ascl4 Zfp687 Zfp868 Hmga1 Pls1
Oser1 Accs Angpt2 Timm22 Pyroxd1 Mkrn3 Gstcd Lratd2 Tmem43 Tmem184b Nudcd3 Rsf1 Zfp513 Mtnd2 Top3a Ttn Ajm1 Actr2 Mrrf Homer1 Rfx7 Actr6 Mapk1ip1l Lrriq3 Ccdc92b
Csrp1 Grep1 Gtpbp10 Tpm1 Xrn1 Wwp1 Ndufb9 Zfp790 Alyref Hbp1 Rlf Spty2d1 Parpbp Txnip E2f3 Lrrk2 Ankrd24 Gbe1 Scg5 Cacng3 Gemin2 Gm26965 Gm21738 Uqcc1 Ppfibp2
Arid3a Arfip1 Ppan Acot13 Npepl1 Adamts17 Gabarapl1 Wbp2 Adgrb3 Tpi1 AU041133 H2-T22 H2ac21 Otud4 Atp6v1c1 Chd6 Mov10 Prepl Per2 Ccng1 Nabp2 Pprc1 Chchd2 Cbx5 Tcf3
Shroom3 Gar1 Banp Rap1a Plrg1 Map3k9 Ahi1 Aptx B3gnt2 Slc3a2 Pin4 Gpr107 Pank4 Mtcl2 Agfg1 Zfp607b Pofut2 Ssu72 Znrf2 C1qtnf1 Hsd17b11 Tbrg4 Prune2 Pgghg Irf7
Slc2a8 Gli1 Foxo1 Coa6 Brms1 Enox2 Cdc16 Nudt9 Pgpep1l Mocs3 Ercc2 Maco1 Btbd9 Mapda Nxt2 Sec22b Slc25a38 Ticrr Itga1 Ddb2 Nfe2l1 Pdcd5 Hypk Zfp788 Tg
Slc4a5 Ddx60 Sytl1 Eno4 A930004D18Rik Yipf2 Ythdf2 Tecpr2 Fignl1 Btbd19 Defb1 Cpsf6 Osbpl8 Calcrl Zfyve16 Prkacb Cep192 Dync1i2 Zfp568 Rps19 6430548M08Rik Dcaf8 Zfp958 Dlgap1 Nop56
Cnep1r1 Rapgef6 Auh Cep350 Mtg1 Stpg1 Col1a1 Prkar2b Mad2l1 Chek2 Lrrc18 Ino80b Tmem65 Oxa1l Heatr6 Mib2 Tmem60 Washc5 Thy1 Prr15l Nfx1 Fam227a Cnnm3 Atp6v1f Tsen2
Hmg20b Catspere2 Lrrc46 Dennd4b Fmr1 Wdr54 Acbd7 Socs4 Cdnf Tyms Trim25 Fnbp1 Psmc6 Vps37d Endod1 Ift70b Sppl3 Tysnd1 Gsdmd Atp8b5 Tmod3 Aif1l Gucd1 Etf1 Cenpk
Nuf2 Myo9b Hmox1 Cpox Dis3 Naxe Eif3g Cdc42se2 Faim Dmtf1 Ccar2 Bbs1 Srp14 Zfp426 Mybbp1a Lfng Nemp1 Golph3l Tpcn1 Lyrm7 Nek1 Kdelr2 Rps23 Ep400 Lbhd1
Gorasp2 Zfp81 Dph5 Daglb Zfp622 Pfas Cwf19l1 Nedd9 Map2k2 Brix1 Gpatch3 Prkag2 Sgk2 Polr1b Grid2ip Dyrk1b Slc7a1 Zhx1 Cmpk1 Nomo1 Sgf29 Cfap54 Greb1 Btbd6 Lcp2
Aar2 Drg1 Dux Riok3 Fadd Rnf213 Rita1 Ddx10 Brpf1 Or12j3 Phb2 Prcc Zscan21 Klhl3 Nme5 Arfgap2 Snapc2 Dmc1 Slc7a7 Ndufv1 Tmbim4 Chtf18 Kdm4b Champ1 Tbck
Kars1 Rpl36a Trit1 Arhgdia Cdkl2 Mpst Copz2 Gpr19 Ark2n Arl6ip4 Lrrc51 Crybg2 Lrif1 Gnb2 Irf8 Creld1 Ccdc63 Polr2j Fabp12 Ifngr1 Zfp160 Spata2 Eed Tspan14 Zfp455
Lpin2 Kat7 Pnkp Tasp1 Ipp Pigs Ints14 Tcp11l2 Ccdc117 Meis1 Atp6v0a2 Chi3l1 Chp1 Calhm5 Stoml1 Akap13 Malsu1 Drc2 Sf1 Dzank1 Foxk1 Tspyl1 Esrp2 Birc3 Mlxipl
Pip4k2a Atg9a Traf7 Klf2 Sell Ankrd13c Mmgt2 Polr2e B3gat3 Ube2f Scrt1 Hspd1 Rab33b Orc2 Got2 Ankrd55 Xpo7 Tpp1 Adck5 Slc16a3 Lhpp Cmtm7 Recql5 Ciao3 Mark3
Nck2 Rhob Hells Tpp2 Cabcoco1 Arid3b Ccdc47 Trappc13 Pcgf3 Wdr20 Zfp644 Arhgap32 Cnot1 Khnyn Traip Tbc1d25 Nubp1 Pan2 Dhx38 Kmt5a Tollip Znhit3 Rabggta Arl6ip5 Gdi1
Tmsb10 Rbm34 Tmem116 Rbks Rpusd2 Btbd10 Cdc42ep3 Sumo1 Ift57 Fam193b Cct4 Mdm2 Srrt Kcnt2 Dtnb Copb1 Slc37a2 Mad2l1bp Tmem214 Chpf2 Rpap1 Hspbp1 Abhd13 Zfp273 Catsper2
Stn1 Ints2 Pex11g Ociad1 Tmem80 Tpd52l2 Tigd5 Trnt1 Lsm1 Pfkfb2 Mrpl35 Erlin1 Rnf14 Napg Map1a Ganab Tcim Btaf1 Fbxo7 Tle4 Msl2 Ppat Dag1 Uggt2 Prkn
Zfp11 Tmem40 Aurka Wdr91 Lrrc31 Morc3 Plk3 Mecp2 Cdca4 Lgr4 Tmem86a Ccnk Pank2 Kbtbd6 Cenpc1 Nmnat1 Ctbp2 Sec11a Supt16 Ubxn1 Zfp707 Nsun6 Dysf Sugct Dcaf11
Glt8d1 Tac4 Snx5 Git2 Zik1 Ralgds Srsf2 Psmd13 Doc2a Fcrl1 Chtop Zc3h10 Bclaf1 Zscan26 Pde12 Rnf208 Psma4 Zfp143 Gtf3c2 Hes6 Ndufb7 Sdf4 Dpp8 Atp5mc2 1700001O22Rik
Lrrc14 Gm3625 Uvssa Rrm1 Sult2b1 Mroh1 Zfp119b Atp5pf Rsl1 Adprm Ankrd45 Gga1 Ubl4a Pick1 Pinlyp Rab11fip3 Gimap6 Atf6 Cox6b1 Tpd52 Cenpn B3galnt2 Pex13 Tsfm Cenpa
Khk Hsdl2 Bivm Irgq Psmc2 Pcbp1 Mdh2 Sgk3 Bmpr1b Psmd7 Cul2 Rbm33 Dnmt3a Atp7b Med19 Ermp1 Tbpl1 Rab5b Snupn Ap3m1 Fam91a1 Sycp2l Psma6 Ppp3cb Bpnt2
Arpc5l Zfp324 Clasrp Rapgef4 Gm10644 R3hdm2 Tmem218 Zfp974 Nme7 Aaas Bmp8a Elavl2 Abitram Phka1 Gpr162 Krr1 Trim17 Gle1 Dnajc7 Tox4 Cars1 Zc3h15 Hdgfl2 Cyp2u1 Morn2
Tnip1 Kcnh7 Tars1 Eci2 Rabl3 Pgbd5 Anks3 Gm12258 Tbc1d17 Bphl Gimap8 Crebl2 Rnf125 Igf2bp1 Usp45 Ppa2 Ints4 Cmss1 Ciao1 Tvp23a Zfyve1 Piezo1 Lrp11 Cd79a Cyhr1
Ccno Acsf3 Ctif Ube2n Grb2 Daam1 Zc3h3 Pcdhb3 Ndufaf3 Cfap100 Smc1b Polr3c Nsun4 Zcchc2 Crlf2 Tnrc6b Zfp329 A630001G21Rik Uso1 Purg Tex2 Eif4a1 Ercc5 Sirt1 Slc23a2
Rpl9 Zbtb4 Nr1h3 Pnpla7 Atp6v1a Nsl1 Smg5 Cntd1 Tmem270 Zfp84 Lias Dmxl1 Cfap77 Zfp661 Spdye4b Nsmaf Hcst Ephx3 Eftud2 Vamp1 Moap1 Ankfy1 Slc22a5 Zdhhc3 Zbtb7c
Slc39a9 Zfp808 Spryd4 Isy1 Snx4 Arhgap31 Vegfa Fgfr2 Traf3ip3 R3hdm1 Zbtb10 Cdc14a Pgm3 Cd69 Kif16b Ccdc43 Tinf2 Pigg Ccne1 Pcif1 Rnpc3 Elmod3 Urgcp Mrfap1 Nwd1
Ccr7 Sdk2 Pik3ca Zfp871 Etfa Tsen34 Atp6v0a4 Ccnb1 Btf3l4 Blcap Tsr3 Rae1 Aldh3a2 Nt5dc3 Dnajc14 Rad9b Metap1d Fblim1 Prelid2 Shox2 Rad51ap1 Ankrd10 Mtdh Peli1 Qng1
Safb2 Ascc3 Gba2 Jakmip1 Slc43a2 Abl1 Tctn3 Spice1 Tfb2m Pex1 Mblac2 Camk2d Ythdc1 Zswim5 Xrcc6 Ddx47 Ap2b1 Rps6kc1 Lta4h Prmt9 Epc1 Hspg2 Rpl13 Togaram1 Lat
Txnl4b Odc1 Ap1m1 Cutc Cflar Dcst1 Foxn3 Rpn1 Sfr1 Togaram2 Tle1 Gpc5 Tanc2 Cfl1 Psme1 Zfp1 Zfp638 Psenen Cyp11a1 Ice1 Nagpa Abcb9 Sfn Prol1 Gpr146
Taf4b Tbrg1 Cblb Pcdh9 Elp3 Nfe2l2 Cdk13 Map4k4 Neurod4 Zfp60 Polr2a Cpsf7 Mrpl46 Nit1 Rps25 Pole4 Camsap2 Acp2 Ifrd1 Zmiz2 Chordc1 Fam78a Tmem101 Nfkb1 Nagk
Marchf6 Adamts2 Dcaf6 Tnfrsf14 Phykpl Napa Trps1 Rnf123 Ppp1r15a Tlr6 Tmem94 Nup155 Pigl Zc3h11a Rab37 Wdr77 Ube2d3 Crem Mblac1 Sdad1 Sugp1 Sh3bp5 Zmym4 Acad10 Mesd
Inpp5k Acss2 Dnmt1 Srp9 Caml Srsf5 Hspe1 Itk Gsto1 Llph Eif3f Rhebl1 Clspn Trip4 Nme1 Gm10778 Cwc22 Zfp937 Trabd Irak1bp1 Sla2 Lonrf1 Akt1 Nemf Zfp174
Bzw1 Emid1 Gatad2a Il7 Fktn Ciao2b Ccdc28a Hpf1 Nol4l Antkmt Ech1 Cops7b Mettl8 Parp3 Rarg Eif4ebp2 Ccdc148 B3gnt9 Il2rb Nat9 Krtap15-1 Lyst Obi1 Naf1 Trim2
Cd68 Tsc22d4 Med17 Scrn2 Brip1 Atp1a1 Kansl3 Ifi209 Wdhd1 Rasgrp3 Ssna1 Ndor1 Rps12 Casp4 Wdfy1 Ndufb10 Chchd5 Gpr171 Heatr5b Cnih1 Ric8a Mfsd1 Gadd45g Txlnb Endog
Ceacam19 Bank1 Fkbp14 Scamp3 Wnt7a Smagp Dmwd S100a2 Smc2 2410002F23Rik Map3k1 Mfap1a Ppcs Ddx39a Atp6v1h Lrrfip2 Snrnp25 Mrps7 Srgn Tmem87b Tmem67 Rtl5 Prkag3 Serpini1 Tmem79
Asap1 Gm21411 Trim34a Desi1 Eefsec Col26a1 Hmgn3 Gm20431 Bod1 Slc22a20 Mogat1 Mrpl34 Ik Tent4a Ubxn11 Vps50 Rpn2 Fem1a Strap Gdap1 Srrm3 Tcf12 Acaca Slc31a1 Ccr1
Rusc2 Dnaja3 Babam2 Fam89b Mideas Klhl12 Pstpip1 Irak1 Unc93b1 Sh3bp1 Cep85 Alkbh6 Lpar5 Ctdspl2 Rplp2 Mypop Rexo2 Dars2 Vapb Dot1l Scamp5 Ptbp1 Lyset Ttk Ndufa1
Mboat7 Dguok Ube2s Tm9sf3 Ptpn20 Ccdc167 Gtpbp8 Ifit2 Tbc1d10a Fam161b Gm49342 Surf1 Mitf Taok3 Olfm3 Cfap57 Arid1a Slk Mtg2 Gpalpp1 Prorp Pura Osbpl2 Mtbp Hgs
Cd46 Git1 Hpn Aimp1 Deptor Hivep2 Marchf3 Fyco1 Maneal Psma2 Ttc21b Calm2 Zbtb45 Rpl3 Parl Glyr1 Ptpn12 Ets1 Otub2 Bcl10 Cyth2 Large2 Itgb3bp Rps16 Gm28557
Ttll9 Casp3 Cxcr5 Hars2 Hist1h2ap Topbp1 Idh3a Pafah1b2 Ralgapb Sec61g Zkscan6 Nt5c3 Usp14 Pet100 Slc8b1 Tube1 Map3k4 Plekha8 Bcl9l Poglut2 Pgbd1 Tob2 Flvcr2 Dydc1 Gm26938
Zfp639 Tceanc2 Tecpr1 Poc1a Pigv Dnai4 Chd1l Ift74 Ubxn2a Nipsnap1 Ercc1 Prf1 Sat1 Ywhae Pecam1 Ddhd2 Tmem170b Marchf9 Ankle2 Arhgef3 Cmpk2 Apmap Akt2 Med24 Pdcl
Nhlrc2 Pds5b Nktr Arhgap21 Npm1 Trim12c Nbr1 Trp53rkb Epb41l5 Rasgef1a Smdt1 Echdc3 Wdr25 Wdfy2 Snx33 Luc7l Bag4 Cept1 Fnip2 Ppp1r13l Isca2 Ncoa2 Epha2 Syngr1 Selenos
Oxld1 Emc3 Mis18a Crnkl1 Cd44 Prkab1 Gcnt1 Cfap53 Yju2 Triobp Cabp1 Sdf2l1 Shank1 Timp2 Ogfod2 Zfp141 Taf10 Foxr1 Med4 Cdk8 Trmt13 Pih1d1 Rps27a Lrrc59 Ndufs7
Mphosph9 Whamm Ndufab1 Krit1 Cstf3 Mettl9 Atic Trdmt1 Nopchap1 Dph2 Gjc1 Tyro3 Dcun1d1 Idh3b Trip11 Drosha Inpp1 Phf12 Fam151b Igkj3 Dbndd1 Rab7 Osgepl1 Hexd Anapc10
Limd2 Rbm45 Inpp4a Rps15a Spata45 Fam98a Aurkb Parp11 Pdzd7 Crebrf Pdia3 Arhgef9 Reep2 Ltv1 Bin3 Tmem11 Atxn7l1 Xrn2 Gls2 Ppp1r35 Spag4 Gga3 Tesk1 Mtarc2 Idnk
Gna11 Zfp748 Aph1a Mbnl1 Emc1 Fam3c 4933430I17Rik Bfsp2 Tufm Spata1 Tmem71 Hyls1 Mipep Gabrb3 Nsun5 Ormdl1 Os9 Tmem230 Spop Pus10 Mrps22 Rgs14 Ikbke Rsrp1 Trub1
Tjp1 Hspb6 Foxn2 Arfip2 Slc13a2 Cdc7 Vmac Mlst8 Sfi1 Ap3b1 Baz2b Wnt8a Hmgb2 Snapin Hnrnpl Rps26 Mtx1 Gm9776 Pxylp1 Dusp28 Dennd10 Gm5464 Coro1a Sesn3 Ormdl3
Gbf1 Eef1a1 Rab30 Zfp738 Uqcrc2 Slc39a3 Nabp1 Zmat1 Ift20 Ahsa1 Napsa Syngr2 Zfp800 Pdzk1 Laptm4b Tmbim6 Hdhd2 Scyl3 Gbp2 Zfp398 Gid8 Rars2 Cbr4 Phf14 Dhrs11
Ddx19a Bloc1s4 Zfyve19 Thop1 Pde6d Abhd18 Ubn2 Idi1 Slamf1 Coq4 Ptgs2 Rnf34 Uggt1 Chst12 Amhr2 Actr1a Bnip3l 2210418O10Rik Plcg1 Smim7 Opa3 Dmac1 Dhcr7 Dhx29 Iqcb1
Scg3 Dennd6b Rmdn3 Ubap1 Lrrtm3 Zkscan8 Frs2 Cd151 Rmi1 Usp3 Rubcn Eif2b3 Eif3k Myo9a Lrrc8d Arhgap17 Bzw2 Zbbx C2cd5 Kif7 Fgf21 Ccdc66 Tubg2 Brme1 Timm17a
Adam19 Wdsub1 Mtif2 Mrpl24 Rab11a Snhg11 Tbc1d22a Ercc6l Parp2 Myo6 Dok3 Mrpl53 Tmem216 Ctse 3300002I08Rik Tpt1 Eif4e2 Dnajc11 Tnfsf14 Cxxc1 Fbxo21 Mknk1 Mettl13 Rbm8a Pik3c3
Cast Pkn1 Gphn Tmem109 Blnk Bicdl1 Glipr1 Rassf1 Vwf Ell Ctc1 Rab8a Dusp11 Szt2 Gm28778 Oaz2 Wdr12 Fra10ac1 Mtfp1 Nubpl Med1 Rabgap1 Cox6c Inip Zfp963
Fbxl18 Spata31e2 Gfm1 Dus2 Kctd3 Wrnip1 Dennd1c Dnajb14 Gm10719 Gm527 Ttc14 H2ac6 Rnf220 Txndc9 Ipo9 Arid4b Nle1 Ncapg Fancm Akap8l Mpzl1 Wdr33 Kdm4a Wfdc3 Dr1
Ttyh3 Kif18b Or6n2 Nras Cyb561a3 Psmd4 Rab5if Coa7 Alg13 Wdr70 Rmnd5b Tmem128 Cope Smyd3 Atf2 Kcnma1 Cdkl3 Rbl1 Rcbtb2 Tgfb1i1 Hdac9 Kdm5c Mib1 H3-3a Ghitm
Lamc2 Prdm9 Fndc7 Aloxe3 Cmc4 Ap4m1 Hspa5 Gtf2h5 Dennd2d Alg10 Mrm1 Mitd1 Hipk2 Gas2 Rchy1 R3hcc1 Tnks2 Pbk Ccdc146 Ap3b2 Srpra Zfp101 Pdzd2 Gmppa Smg9
Kif5c Milr1 Hip1r Ntn3 Sspo Syndig1l H2bc4 Med25 Pikfyve Scd1 Ppp2r2d Mepce Pnpt1 Tprn Arglu1 Myot Nek4 Ddx52 Lins1 Atg4d Tcn2 Rraga Elavl1 Gypc Aga
Cip2a Hspa8 Rrp1 Gm10549 Nfu1 Acsl1 Rbbp6 Kdsr Gdi2 Ccdc51 Dnajc6 Slc25a19 Ift46 Med27 Tars2 Uqcc3 Inpp5d Ang2 Gskip 4930503L19Rik Rpl38 Minpp1 Sox4 Cyth1 Aen
Parp12 Rab3c Ddx46 Dmap1 Tmem203 Lmo7 Crygn 1810062G17Rik Decr2 Chrnb4 Slain1 Topors Nrxn1 Gpr83 Imp4 Neurl3 Angel2 Timm8b Edc3 Pls3 Esyt1 Paics Neil2 Snai1 Mpz
Setd5 Prmt8 Anp32a Cdin1 Zfp608 Tet3 Zfp708 Tfrc Aldh6a1 Snx30 Cfap210 Ptpn9 Cct3 Bcl9 Mien1 Rad51b Irf2bp1 Prss38 Gm10718 Spg11 Sec31a Rrad Itm2b Ccdc97 Zfp579
Gm21974 Elof1 Dhx8 R3hcc1l Arih2 Isg20l2 Aatf Copz1 Dpcd Tchp Ccdc25 Tuba1c Rpl27a Ap4e1 Cadm1 Myg1 Nob1 Tmc6 Camk2b Atxn7l2 Psmb5 Tnfrsf23 Ube2g1 Vrk3 Grpel1
Zfp260 Zfp605 Nasp Paxip1 Apbb1 Fam53c Lrwd1 Prkcb Zbed4 Acin1 Rbis Tstd3 Armc3 Tmem131 Alg2 Tdp2 Zbtb44 Rcbtb1 Oxr1 Gtf2h3 Cldn10 Fam174c Stk39 Ctss Tlcd3a
Ddx59 Ndufa11 Hus1 Sap30 Shoc2 Ranbp9 LTO1 Gne Skp2 Zhx2 Fam168b Chmp6 Zfp281 Cenpo Napepld Tsen54 Sipa1l1 Mcts1 Rab12 Naa10 Asb8 Tm9sf1 Rnaseh2b Akap5 Mcm3ap
Kcnn4 Zscan22 Lsm12 Itgax Urb1 Rnf115 Cdk5rap3 Igkv2-109 Rasgrp2 Plscr1 Ttf1 Efcab3 Ccnc Nisch Ap1ar Zeb2 Fundc2 Ly9 Tatdn2 Txndc16 Ndufb8 Rpl41 Art5 Ston2 Tmem33
Wapl Gtf3c1 Fam32a Rccd1 Ccnyl1 Rab23 Akap7 Tha1 Ttc4 Map3k3 Snip1 Septin6 Mtnap1 Babam1 Chrac1 Hemk2 Fam111a Atad1 Mms22l Cmip Trappc2 Prpf19 Mindy1 Ccdc50 Lnx2
Nipal1 Ice2 Rnf31 Tram2 Adrm1 Ube3d Sec23ip Txnl1 Nqo1 Dusp19 Dusp2 Uba2 Trim23 Galnt4 Smpd4 Kdm5a Prpf6 Syvn1 Stxbp1 Exosc2 Rps23rg1 Lcorl Gatc Cdk10 Emc7
Ccne2 Senp5 Msh6 Fhip2b Nus1 Rtp4 Zfand2a Gpr155 Lrrc36 Ccnh Paox Vps72 Kdm7a Slc38a6 Acadsb Gnb4 Ccng2 Tmx3 Scfd1 Slc1a1 Phax Dtl Cass4 Abcb1a Cited2
Shc4 Bcap31 Ythdf3 Mavs Sigmar1 Rbm17 Ikbkg Atp6v0a1 Zfp54 Zfp696 Tspyl4 E4f1 Mgat4a Sgms1 Coro7 Vps25 Znrd2 Actn1 Pacc1 Etl4 Pcgf5 Cox4i1 Acbd3 Gpr108 Gbp6
Elapor1 Tfam Cd164 Fcf1 Tra2a Tmem68 Tmem170 Rbm22 Tbl3 Ehbp1l1 Itga4 Nudt19 Zfp935 Mef2d Mrto4 Manbal Arb2a Chfr Rnf4 H2ac12 Nipal3 Serpinc1 Oprm1 Susd6 Taf13
Def6 Ddx49 Hivep3 Adh5 Cox14 Cdkl4 Apba3 Uqcrq Wdr37 Irf2bp2 Lnpk Amz2 Ecsit Elp6 Zfp142 Dctn3 Gapvd1 Rasd1 Zfp512 Mxd4 Odad4 Gmfg Ttc9c Thumpd3 Sh2b1
Bace1 Atp5pd Sgsm3 1500011B03Rik Rpgrip1 Mtx2 Rbm4b Taco1 Gpaa1 Hrh3 Elf2 Pak4 Ptch1 Taf7 Exoc3 Atad2 Cadps2 Naa38 Gen1 Gpbp1 Trmt1 Dnali1 Proser1 Ppm1m Tmem138
Acad12 Ccdc71 Actrt3 Setmar Wdcp Agtpbp1 Suds3 Exd2 Sp1 Ogg1 Tbc1d24 Prdx3 Usp22 Rps6kb1 Tmem167b Fastkd2 Usf3 Tnfrsf21 Supv3l1 Mapk8ip3 Mterf4 Spata3 Ptrhd1 Poln Arpc2
Grn Aire Slco4a1 Atp5mj Rpgrip1l Timm17b Atad3a Abcg1 Mrps11 Zfp791 H2bc22 Rhoh Nub1 Comtd1 B4galt3 Frmpd1 Dnajc30 Ppp3cc Pkp4 Pgm2l1 Tprkb Lrrc8c Fdxr Vps29 Bud23
Sh3kbp1 Cibar2 Spry4 Wdr83 Spata17 Timd2 Cep104 Creb1 Fam20b Ap3d1 Rnaseh2a H2bc21 Ssx2ip Map4k1 Msh2 Cdc40 Akap9 Rft1 Nfkbia Birc6 Cers6 Cops6 Nfkbid Glud1 Sh3bp5l
Dnase1l3 Stard4 Hsf2bp Ric3 Lrrc1 Rpl30 Pex10 Palld Ift70a1 Cd4 Cdc25c Dhrs9 Helq Kif11 Cmc2 Atp5mc3 Kat5 Nhp2 Fam114a2 Get3 Gh Rcn1 Dennd3 Cog8 Snrnp70
Nthl1 Zrsr2-ps1 Arhgef6 Smarcc1 Nav2 Dab2 Fbxo27 Cfap44 Syncrip Sorbs2 Capns1 Ipmk Tpm3 Ccdc171 Slc30a1 Pigm Cdv3 Lpxn Hmgxb4 Gtf3c3 Sdhaf3 Uba5 Lamtor2 Tefm Ankrd37
Raver2 Cwc15 Ppm1k Tbc1d9b Tmed2 Csnk1g1 Adamtsl2 Med7 Cbl Nr2c2ap Ash2l Rrp15 Esrra Polq Atp23 Man2c1 Dcp1a Zfp976 Abraxas1 Hnrnpc Ahcyl1 Cd48 Clta Pabpn1 Rnf187
Rhoa Rgs9 Plekha4 Ubr1 Nbas Zbtb24 Snx15 Brd1 Zfp764 Letm1 Neil1 Espl1 Slco5a1 Irf5 Vps4b Pex12 Rtca Polr3g Zfp41 Sppl2b Dido1 Slc15a4 Pla2g5 Pask Caskin2
Rnf149 Trappc1 Sec14l2 Slc44a1 Ndufaf5 Kif20a Zfp382 Slf2 Fam216a Rnf20 Sh2d2a Hdlbp Dpm3 Fbxw9 Pdia5 Unc5cl Trim52 Gars1 Atp5f1b Ccnb1ip1 Gnptg Tlr9 Mob1a Mrpl32 Gins1
Ptdss1 Nampt Srebf2 Cmklr2 Sar1b Ssr3 Grm2 Fus Rab34 Fuz Snrnp27 Fbxo5 Thap7 Cacfd1 Kansl1 Dpp7 Six4 Kdm2b Cdh24 Senp8 Tbccd1 Kbtbd3 4930519G04Rik Fam53a Fbxo33
Tep1 Yae1d1 Cdc20 Cdc42ep4 Zfp994 Gmps Tor3a Septin11 Igsf3 Mtnd5 Kdm1a Ntaq1 Ccdc32 Ccdc157 Tubgcp2 Lin7c Cops8 Axin1 Dctn1 Eef1g Cd5 Cfap47 Gosr1 Pim2 Mat2b
Dap3 Gla Zfp112 Haus3 Eif2b5 Atf4 Cox5b-ps Dhodh Haus2 Polr2k Bola1 Fbxl17 Taar2 Zfp956 Zpbp Rabgef1 Lrrc57 Cuedc2 Gm20708 Slc36a1 Atp9b Mapk11 Rsad2 Gm49486 St3gal3
Ube2e1 Mapk6 Spcs1 Zng1 Slc35b1 Susd1 Patl1 Ddx27 Mllt11 Snap23 Mafg App Akt1s1 Atr Vps11 Stx16 Ascc2 Slc33a1 Uba3 Srrm2 Rab2b Lztfl1 Pcdhga2 S100a6 Cxcl10
Maf1 Ppa1 Usp38 Insig2 Tardbp Plekha5 Csnk1g2 Disp2 Kiz Zfp747l1 Gabpa Atrip Phrf1 Ppp6r1 Bcl2l11 Zfp114 Arsa Wdr76 Gpcpd1 Ambra1 Ccdc90b Ptprr Mgat4b Il10rb Psmb1
Hmox2 Dcakd Numbl Zbtb17 Tcaf2 Ankrd40 Pfdn2 Dclre1c Pradc1 Hyou1 Zfp414 Elp1 Traf6 Drc10 H1f10 Bud13 Washc3 Ighv1-47 Mrpl39 Commd9 Lmf2 Fam162a Atg14 Sec24a Tnpo2
Ginm1 Mta2 Fancf Scaf8 Mical1 Cdc6 Rpp14 Ap3s1 Zranb1 Trbv31 Sde2 Hdac4 Spaca6 H2ac7 Mcl1 Yars2 Raver1 Lamtor1 Micu1 Cd47 Gse1 Ubqln1 Tbc1d23 Klhl28 Metap2
Supt5 Zfp959 Pdap1 Ttll10 Uros Suco Selenoi Zfp106 C730034F03Rik Lysmd1 Dgat1 Mrps15 Trappc8 Mtrf1 Mzb1 Commd1b Cebpzos Dusp7 Ttll11 H2ac25 Gm10715 Lnx1 Zmynd19 Cmtr1 Ylpm1
Ndufb6 Rapgef1 Uspl1 Fxyd4 Itpkc Ark2c Azi2 Rbm6 Brd7 Pcnp Nme2 Chek1 Rimklb Abhd8 Mrpl47 Mfng Zfp771 Ksr2 Cr2 Thnsl1 Ppp1r21 Prpf18 Dner Cdc42 Chchd6
Mier1 Abcb10 Yy2 Rabggtb Zfp839 Spred3 Sppl2a Kdm1b Lmo2 Rbm18 Rfc1 Wnk1 Gm5148 Phf5a Asb3 Zfp580 Zfp473 Zfp689 Zfp574 Zscan12 Acad11 Hps4 Slc6a6 2810021J22Rik E2f2
Pdrg1 Katnal1 Sphk2 Glcci1 Jakmip2 Vamp4 Hsph1 H2ac11 Telo2 Rock1 Grk6 Kpna4 Slc20a1 Ier5l Gm9958 Lbh Syn2 St8sia3 Hnrnpul2 Pex26 Rubcnl Srp19 Tmem154 Rab27a Camk1d
Pign Kctd2 Sptlc1 Tmem208 Myo5b Thoc2l Mrps18a Igsf10 Arhgef10l Raly Copb2 H2ac18 Ltbp2 Cd180 Arl6ip1 Eif2s2 Slamf9 Pvr Zfp292 Bub1b Dusp6 Rpl13a Abi3 St6galnac6 Brd9
Manba Fam169a Scrib Ccr4 Nedd8 Alg5 Ngly1 Dnajc1 Zfp975 Rpl8 Snap91 Ppp2r3c Pard3 Ppp1r7 Nol9 Tmem242 Mars1 Klhl11 Ccdc137 Dlgap5 Dapp1 Hps5 Zfp938 Ppp1r16b Cox5b
Evi2b Wasf1 Mob3c Pcgf1 Vps13d Mplkip Tmem179b Zfp830 Rpl24 Tmcc2 Clasp2 Naa60 Kif2a Morn1 Top3b Fbxo38 Smc6 Cic Pfkfb4 Zfp952 Cox7c Zkscan14 Tmem19 Styk1 Psmg4
Rbak Wdr4 Add1 Hibch Ino80 Abca2 Entpd1 Dmpk Hectd3 Gpkow Fbxw11 Hsd17b12 Tpr Mtmr3 Mrpl48 Xndc1 Lrrc40 Mtrex Zfp606 Adam5 Kbtbd11 Gpr20 Slmap Pde8a Prss16
Tomm70a Mmab Tom1l2 Parp6 Fis1 Caap1 Pcx Mroh8 Sacs Mtmr2 Abca17 Rnf103 Plec Atp6v0c Xpnpep3 Rgs6 Cltc Fem1c Rfc3 Mtcp1 Atxn2l Slc46a3 Psen1 Atg16l2 Ppp5c
Coasy Cog6 Phxr2 Zfp266 Il15ra Gale Exoc2 Emc8 Taf15 Rpl19 Nop14 Nol10 Rabac1 Cpne1 Tmem167 Hexim1 Vcpip1 Wnt5b Gtf2h2 Terf2ip Ercc8 Hs6st1 Gcc1 Sc5d Angel1
Sil1 Elac2 Ifit1 Otud3 H2ac8 Plppr2 Mamstr Ssrp1 Net1 Abce1 Tnfrsf13b Apobec1 Elp2 Cirbp Dbil5 Ccdc15 Scai Tmprss4 Ckap2l Dnajc8 Psmd6 Mastl Zfp280d Pfkl Nudt12
Rtn4ip1 Rln1 Arhgap11a Apbb3 Entr1 Pwp1 Fnbp4 Agk Mon1b Tmem219 Ube2d1 Kdm8 Shisa5 Stambp Hikeshi Hivep1 Dact3 Ivd Zfp263 Epo Fam110c Naa12 Clk2 Yif1a Bsn
Lin9 Glo1 Eprs1 Rbm38 Myo1g Pcmt1 Syne3 Pwwp2a Gtf3c5 Rtel1 Tmtc3 Prpf8 Eif1b Morc2a Satb1 Pop4 Umps Cyp1b1 Fkbp15 Scgb1c1 Oxsm Pcdh1 Igbp1 Hmgcll1 Ubox5
Plekhb2 Igfbp4 Slc35b3 Macrod1 Atrx Nkap Rpa1 Ankrd16 Crocc Cep76 Coa5 Mrps30 Naa30 Ccdc126 Shprh Ublcp1 Nbdy Rdh13 Ppp1r12c Kifc2 Tmem140 Ptprs Rpp30 Slirp B230307C23Rik
Zswim8 Sh3d19 Ndufa10 Slc38a1 Tmc8 Susd3 Egln2 Gpr132 Cds2 Aldh9a1 Atg101 Gpr183 Med28 Parn Rfx5 Mogs Ubqln4 Ccdc57 Ddx18 Gxylt1 Wdr75 N4bp2l1 Fbxo9 Fanci Mlf2
Agap3 Rangap1 Nsrp1 Klf10 Prps1 Cenpu Csrnp3 Slc72a1 Exo1 Fuca1 Gtf3a Ost4 Arpc1a Fbl Ugp2 Armc6 Myl12a Mta3 Cenpb Notch1 Pdzd11 Elmo1 Cacul1 Lrig2 Eif3e
Hsp90ab1 Depdc1a Scn2a Ccdc163 Tmem267 Wdr36 Usp18 Psmg2 Adipor2 Ska3 Ebpl Ubxn8 Gabpb2 Ippk Prkd2 Haus5 Ndufa6 Dync2i1 Mars2 Gadd45a Mri1 Kptn Farsa Galk1 Arf1
Med18 Gimap9 Mettl1 Smad1 Phtf2 Ephb6 Grb7 Tmed9 Nat10 Sf3a3 Msmo1 Pank1 Gorab Vps45 Stx18 Rpl5 Nsfl1c Card11 4930522L14Rik Ccdc177 Wtap Cblc Dtymk Mtnd1 Calca
Abcf2 Msto1 Nkapl Ctso Cab39 Blmh Ttll7 Cd274 Cog5 Rsl24d1 Pgap3 Zdhhc18 Ints6 Zcchc8 Hspa13 Psmb7 Vta1 Ano10 Pspc1 Scaf1 Acot8 Gcdh Pink1 Stxbp2 Baiap2
Ptk2b H1f2 Urod Pus3 Srbd1 Cbx1 Fgd4 Agpat3 Utp3 Ccr5 Cyb5d2 Use1 Col16a1 Wsb1 Ly96 Nosip Prr13 Dlgap4 Cdc23 Rrs1 Rpusd4 Chtf8 Evi2a BC024978 Ccdc181
Eny2 Map3k2 Aars1 Asic3 Hps1 Eps8l2 Zfp710 Trip13 Zfp971 Fbxl3 Gys1 Clcn3 Bmf Dnajc4 Rab1a Chchd1 Ogt Atg7 Dhx36 Cnn3 Cox15 Rnf38 Sel1l3 Igkj5 Bcl11a
Sod2 Golga4 Parp4 Cd3g Lhx3 Gm11149 Cdk5r2 Ss18l1 Uqcrb Aftph Ccdc88b Cnbp Hps3 Tgs1 C2cd4c Lrrc71 Sco2 Gpr180 Osbp2 Smarcad1 Ccdc13 Mnat1 Hnrnpdl Nipbl Coa8
Ttll5 Yipf6 Trbj2-1 Prrc2c Ints3 Mrtfa Tph2 Extl3 Zfp64 Il9r Tef Atp1b3 Taf1 Acp5 Maip1 Pnpla2 Grpel2 Ing3 Tmem129 Skil Cfap20 Slc25a27 Serbp1 Zc3h14 Pik3cb
Mc5r Golga3 Sart3 Adar Vps33b Jmjd8 Ppp6r3 Qrsl1 Tnrc6a Cand1 Kbtbd4 Fgl2 Wrap53 Zfyve27 Rpl22 Diaph3 Bbs9 Nmi Snx17 Ubac2 Sidt1 Ncbp2as2 Ticam1 Dek Spin1
Slc35a4 Slc35h1 Rnf126 Lpp Ube2d2a Aak1 Sbno1 Cox11 Exoc8 Gdf9 Unc119 Rpl29 Dpy19l3 Mettl25b Pygb Dlg5 Kntc1 Ifi27 Nek8 Ggt7 Tfeb Cep250 Bcar3 Pycard Lrrc28
Tmem39a Mrps26 Wbp11 Naa35 Tpst2 Dcun1d5 Sirt3 Nr1h2 Wdr18 Mapre2 Tmub2 Lrrc8b Bccip Lrpprc Arhgap9 Slc35e3 Dynlrb2 Amer3 Cep120 Cep290 Vcpkmt Lrfn2 Hmgb1 Polr1e Gsto2
Rps2 Dnajc9 Arrb1 Ssr4 Actl6a Zfp948 Lig4 Ddx11 Ficd Rgcc Itga3 Rpp25l Mybl2 Oxnad1 Ints12 Pnn Ints9 Vps35 Cinp Timm10b Nr2c2 Sertad1 Gins4 Ppt1 Cenpv
Bag5 Ints1 Arsb Tbc1d32 8030441M13Rik Colgalt1 Nelfa Nprl2 Mbd5 Ypel5 Ercc3 Mtco2 Zfp217 Ralgapa2 Mrpl20 Abcc5 Smarca4 Zmat2 Gm29427 Ufsp2 Pan3 Ranbp2 Ccdc162 Mrpl28 Septin1
Fcor Cyp2s1 Tarbp1 Sugp2 Tmem177 Zfp407 Itprip Coq8a Large1 Mfap1b Fmnl1 Gm11992 Dym Asl Fbxo47 Higd2a Brd10 Dgkd Cdca5 Anapc11 Zfp560 Arl4a Zfp110 Kmt2b Gramd1b
Snx18 Tdrkh Tmem222 Mettl6 Amd1 Phf21a Ndst4 Gstm4 Mettl25 Tmco4 Gnai3 Rnf113a2 Iars1 St8sia4 Irf1 Wdr26 E2f4 Uqcr11 Stat5b Uqcrc1 Dedd Srfbp1 Zfp597 Vps28 Osbp

Transcription factor: Ascl2 (achaete-scute family bHLH transcription factor 2)
